Organism: Homo sapiens
Source: ChEA3 tissue library, ovary
Content: genes co-expressed with the factor in samples of this tissue

Co-expressed genes (300):
MLC1, LMX1B, LFNG, LCNL1, PTGER1, CUX2, PFKL, ANP32CP, TSSK1B, RNF152P1, RP11-210L7.1, XXCOS-LUCA11.5, SLC34A3, ZSWIM4, TCHH, MUC5B, ZNF513, RUNX3, DSPP, PLEKHF1, FLG, PVALEF, RIPOR3, EEF1DP1, GALNT17,
ESPN, KLF2P3, RBBP8NL, AQP12B, AC083899.1, ADRA2C, FSCN2, ALG1L11P, CRIPAK, RP11-680G24.4, SNX21, ALG12, LRRC71, RP11-93O14.1, COL6A2, SLC6A8, SUSD2, CEL, ITGB4, MCF2L, MIMS3P, MLNR, CYP2D8P, PRDM15, CTD-2105E13.6,
SLC12A7, RILPL1, RPL19P11, PALM3, ZDHHC19, LRFN3, COL6A1, PLXNA1, MGRN1, CFAP157, FZD10, DIPK1C, FNDC9, BRME1, RFX1, TAS1R1, SLC34A1, MGAT3, ANKRD20A11P, OVOL3, CLIP3, ZNF568, SLC2A6, NPBWR2, RUNX1,
LTC4S, MINDY1, LCN8, LHB, UCK1, ACVR1B, SH3TC1, LBX2, KCNT1, AC012362.3, EMC10, ACTG1P3, GPR146, CICP14, ZNF628, RP11-346C16.2, EFEMP2, SLC26A1, PRM2, JAG2, LMTK1, CYP26C1, LAMA5, CACNA2D2, SCRN2,
VWCE, ZIC1, H4C14, CLDN3, RPS5P3, PDE9A, TNFRSF25, DTX2P1, ZBTB48, CHFR, ZSCAN25, NRG2, SYCE1, TPO, RAMP1, PTPRU, DOK7, PLEKHG5, TMEM175, TSPEAR, FBRSL1, ADGRL1, ATN1, LRPAP1, GATD3,
ABHD17AP4, DGKQ, ADAM8, AKT1, NEURL2, NCDN, AC017028.1, TMEM150B, BRD4, DNAJC5, ZNF771, PLCH2, AANAT, MANF, POU4F2, SECTM1, MYADML2, ULK1, ELOA3P, SIX5, IL4I1, PEX10, P2RY2, CRYBB2, BCL2L1,
MRI1, KRTAP10-2, EPS8L1, CD276, LRCOL1, RP11-555K2.2, SLC19A1, H4C16, HSD17B1P1, MOB2, RTEL1-TNFRSF6B, INF2, ABHD16B, ODAD3, AVPR2, SACK1F, NOXA1, SYNGR1, CBY3, FRG2JP, ASPSCR1, CRNN, RCBTB2, DIP2A, TLX2,
EIF3FP1, KCNJ12, MICALL2, ADAMTSL2, RHBDF1, RP11-603B24.2, TRIM46, MTCYBP18, RP11-616M22.10, QTRT1, TMEM86B, ENPP7P13, NCOR2, IDUA, TPPP, SCARF2, SPAAR, GEMIN8P2, DIP2C-AS1, DGKZ, TMEM201, CC2D1A, RPTOR, MC1R, LRP3,
HMGB3P3, DENND4B, PRM3, UTP3, PCSK2, EXD3, BRF1, FGFRL1, ENPP7P4, PNMA6A, INTS1, ZNF341, LLNLR-304A6.2, RP11-72I18.1, DDX12P, PLXNB3, TBL2, TCF15, AC090958.1, TP53TG5, RAD23BP2, ZMIZ2, GAB4, METTL13, CICP3,
SRMS, ZNF316, KRTAP5-8, CCDC183, PRIMA1, LIMS2, H2AC18, TESK1, CASZ1, PDZD4, FCGBP, WDR6, KB-1592A4.16, RHOQP1, PABPC1L, WFDC2, RP11-146F11.4, RP11-467M13.2, LINGO3, GPR17, YJU2B, RP11-274B21.12, UNC5B, RP11-60C6.5, RP11-348H3.2,
PASK, ZBTB45P1, SPDYE14, SYS1, GTPBP6, CHST1, FAM43A, TSPAN32, RP11-578F21.2, PKN1, PEX16, WFS1, CACNB1, KRT13, ATP11A, KCNQ1, AC127070.1, ADH5P2, ARVCF, IL25, MED26, PCDHA12, ACACB, HCAR1, RSPO4,
RP11-435I10.5, TRMT61A, NOD2, PTGDS, SNED1, ARFRP1, HIC2, LCN10, CBX4, MYPOP, SLC25A47P1, PGAP3, SLC6A10P, CELSR1, TMEM79, UBQLN4, AC005034.2, DNMT3L, ANAPC5, PHF2P2, ZNF71, CHERP, PGGHG, TTC39DP, TNFRSF18

Transcription factor: PRDM16 (PR/SET domain 16)
